# Gap-filling DNA repair synthesis and ligation in GG-NER

Organism: Homo sapiens
Source: miEAA, miRPathDB Reactome mature

microRNAs (13):
- hsa-miR-130b-3p
- hsa-miR-6716-5p
- hsa-miR-301a-3p
- hsa-miR-149-5p
- hsa-miR-6730-5p
- hsa-miR-454-3p
- hsa-miR-3666
- hsa-miR-193b-3p
- hsa-miR-301b-3p
- hsa-miR-615-3p
- hsa-miR-653-5p
- hsa-miR-4295
- hsa-miR-130a-3p
